Organism: Homo sapiens
Source: Harmonizome dataset DisGeNET Gene-Disease Associations
Set type: disease
Association: gene-disease associations curated from genetic association studies
Measurement: genetic association by data aggregation from genome-wide association and other genetic association studies

Genes (145):
- MYC (MYC proto-oncogene, bHLH transcription factor)
- PTEN (phosphatase and tensin homolog)
- NR3C1 (nuclear receptor subfamily 3 group C member 1)
- PLK1 (polo like kinase 1)
- MAPK3 (mitogen-activated protein kinase 3)
- PCNA (proliferating cell nuclear antigen)
- NOTCH1 (notch receptor 1)
- IL2RG (interleukin 2 receptor subunit gamma)
- TOP1 (DNA topoisomerase I)
- NR3C2 (nuclear receptor subfamily 3 group C member 2)
- IL24 (interleukin 24)
- COL11A2 (collagen type XI alpha 2 chain)
- MYBL2 (MYB proto-oncogene like 2)
- KIF1B (kinesin family member 1B)
- ERBB4 (erb-b2 receptor tyrosine kinase 4)
- ZNRD2 (zinc ribbon domain containing 2)
- TMED7 (transmembrane p24 trafficking protein 7)
- MAGED2 (MAGE family member D2)
- TGFBI (transforming growth factor beta induced)
- IL6 (interleukin 6)
- SMUG1 (single-strand-selective monofunctional uracil-DNA glycosylase 1)
- SLC26A3 (solute carrier family 26 member 3)
- GJA1 (gap junction protein alpha 1)
- PFKFB3 (6-phosphofructo-2-kinase/fructose-2,6-biphosphatase 3)
- FGR (FGR proto-oncogene, Src family tyrosine kinase)
- CCND1 (cyclin D1)
- DOCK1 (dedicator of cytokinesis 1)
- CAPN2 (calpain 2)
- NPAS2 (neuronal PAS domain protein 2)
- BCAR1 (BCAR1 scaffold protein, Cas family member)
- BTG2 (BTG anti-proliferation factor 2)
- CXCR2 (C-X-C motif chemokine receptor 2)
- TOP2A (DNA topoisomerase II alpha)
- PIK3CB (phosphatidylinositol-4,5-bisphosphate 3-kinase catalytic subunit beta)
- XBP1 (X-box binding protein 1)
- RARA (retinoic acid receptor alpha)
- TNFSF10 (TNF superfamily member 10)
- CRP (C-reactive protein)
- TMED7-TICAM2 (TMED7-TICAM2 readthrough)
- TBK1 (TANK binding kinase 1)
- BRCA2 (BRCA2 DNA repair associated)
- EPHA2 (EPH receptor A2)
- DCTN6 (dynactin subunit 6)
- CCR2 (C-C motif chemokine receptor 2)
- PLAU (plasminogen activator, urokinase)
- GPN3 (GPN-loop GTPase 3)
- RAF1 (Raf-1 proto-oncogene, serine/threonine kinase)
- LGALS3 (galectin 3)
- SH3GL1 (SH3 domain containing GRB2 like 1, endophilin A2)
- LIN28A (lin-28 RNA binding posttranscriptional regulator A)
- EGF (epidermal growth factor)
- LAPTM4B (lysosomal protein transmembrane 4 beta)
- ESR1 (estrogen receptor 1)
- EIF2AK4 (eukaryotic translation initiation factor 2 alpha kinase 4)
- ERBB3 (erb-b2 receptor tyrosine kinase 3)
- TICAM2 (TIR domain containing adaptor molecule 2)
- MTSS1 (MTSS I-BAR domain containing 1)
- RAG2 (recombination activating 2)
- NRF1 (nuclear respiratory factor 1)
- TP53 (tumor protein p53)
- RASSF1 (Ras association domain family member 1)
- KRT19 (keratin 19)
- ROR1 (ROR family WNT receptor 1)
- ANO1 (anoctamin 1)
- CCNE2 (cyclin E2)
- SESN2 (sestrin 2)
- SPARC (secreted protein acidic and cysteine rich)
- MAPK8 (mitogen-activated protein kinase 8)
- ANXA7 (annexin A7)
- HSP90AA1 (heat shock protein 90 alpha family class A member 1)
- PTK2B (protein tyrosine kinase 2 beta)
- KIF2C (kinesin family member 2C)
- OSM (oncostatin M)
- BID (BH3 interacting domain death agonist)
- YAP1 (Yes1 associated transcriptional regulator)
- FOXP3 (forkhead box P3)
- ADGRF1 (adhesion G protein-coupled receptor F1)
- FOXA1 (forkhead box A1)
- CXCR4 (C-X-C motif chemokine receptor 4)
- CD274 (CD274 molecule)
- FABP7 (fatty acid binding protein 7)
- MET (MET proto-oncogene, receptor tyrosine kinase)
- NCOA2 (nuclear receptor coactivator 2)
- CD44 (CD44 molecule (IN blood group))
- S100B (S100 calcium binding protein B)
- PIK3CG (phosphatidylinositol-4,5-bisphosphate 3-kinase catalytic subunit gamma)
- CYP19A1 (cytochrome P450 family 19 subfamily A member 1)
- S100A1 (S100 calcium binding protein A1)
- ELF3 (E74 like ETS transcription factor 3)
- XIAP (X-linked inhibitor of apoptosis)
- E2F1 (E2F transcription factor 1)
- FCGR3A (Fc gamma receptor IIIa)
- PSMD9 (proteasome 26S subunit, non-ATPase 9)
- BRCA1 (BRCA1 DNA repair associated)
- KRT16 (keratin 16)
- CDK4 (cyclin dependent kinase 4)
- AKT3 (AKT serine/threonine kinase 3)
- NRG1 (neuregulin 1)
- SERPINE1 (serpin family E member 1)
- CTLA4 (cytotoxic T-lymphocyte associated protein 4)
- GATA3 (GATA binding protein 3)
- ANXA2 (annexin A2)
- CA12 (carbonic anhydrase 12)
- PGR (progesterone receptor)
- MMP11 (matrix metallopeptidase 11)
- MSN (moesin)
- HUNK (hormonally up-regulated Neu-associated kinase)
- CCNE1 (cyclin E1)
- FASN (fatty acid synthase)
- NUP43 (nucleoporin 43)
- IGF1 (insulin like growth factor 1)
- TADA3 (transcriptional adaptor 3)
- PIK3CA (phosphatidylinositol-4,5-bisphosphate 3-kinase catalytic subunit alpha)
- EGFR (epidermal growth factor receptor)
- E2F3 (E2F transcription factor 3)
- IFI27 (interferon alpha inducible protein 27)
- FANCF (FA complementation group F)
- PIK3CD (phosphatidylinositol-4,5-bisphosphate 3-kinase catalytic subunit delta)
- AR (androgen receptor)
- ERBB2 (erb-b2 receptor tyrosine kinase 2)
- RMDN3 (regulator of microtubule dynamics 3)
- SIRT1 (sirtuin 1)
- HDAC9 (histone deacetylase 9)
- TRIO (trio Rho guanine nucleotide exchange factor)
- KDM5A (lysine demethylase 5A)
- SCAMP1 (secretory carrier membrane protein 1)
- PARP1 (poly(ADP-ribose) polymerase 1)
- KMT2C (lysine methyltransferase 2C)
- STAT3 (signal transducer and activator of transcription 3)
- VEGFA (vascular endothelial growth factor A)
- EIF2AK2 (eukaryotic translation initiation factor 2 alpha kinase 2)
- PCGF2 (polycomb group ring finger 2)
- GRB2 (growth factor receptor bound protein 2)
- TFAP2C (transcription factor AP-2 gamma)
- AKT1 (AKT serine/threonine kinase 1)
- FOXO3 (forkhead box O3)
- PTPN11 (protein tyrosine phosphatase non-receptor type 11)
- ATF4 (activating transcription factor 4)
- USP9X (ubiquitin specific peptidase 9 X-linked)
- FGFR2 (fibroblast growth factor receptor 2)
- PFKP (phosphofructokinase, platelet)
- NECTIN4 (nectin cell adhesion molecule 4)
- PIN1 (peptidylprolyl cis/trans isomerase, NIMA-interacting 1)
- BMAL2 (basic helix-loop-helix ARNT like 2)
- UGCG (UDP-glucose ceramide glucosyltransferase)

Gene set: Her2-Negative Breast Cancer
Link: https://www.disgenet.org/browser/0/1/0/C4733095
